# negative regulation of translational elongation

Organism: Mus musculus
Source: Gene Ontology annotations
Aspect: biological process
Evidence codes: IEA electronic annotation; IGI genetic interaction

Any process that stops, prevents, or reduces the frequency, rate or extent of translational elongation.

Genes annotated directly (2):
- Cpeb2 (cytoplasmic polyadenylation element binding protein 2): acts upstream of or within, IGI with Eef2 (has input Epas1) PMID:22157746
- Srp9 (signal recognition particle 9): involved in, IEA

Further genes annotated to more specific terms (6):
Eif4a3, Shfl, Cpeb3, Eif4a3l1, Rack1, Eif4a3l2

Identifier: GO:0045900
Synonyms: down regulation of translational elongation; down-regulation of translational elongation; downregulation of translational elongation
Parent terms: is a regulation of translational elongation; is a negative regulation of translation
Regulates: negatively regulates translational elongation
Child terms with annotated genes: negative regulation of cytoplasmic translational elongation (2); negative regulation of selenocysteine incorporation (3); negative regulation of translational frameshifting (2)
